Organism: Homo sapiens
Source: miEAA, GO Annotations indirect mature

microRNAs (158):
hsa-let-7a-5p hsa-miR-100-5p hsa-miR-1193 hsa-miR-1197 hsa-miR-122-5p hsa-miR-1225-3p hsa-miR-1233-5p hsa-miR-1247-3p hsa-miR-125b-5p hsa-miR-1290 hsa-miR-1292-5p hsa-miR-1295b-5p hsa-miR-1296-5p hsa-miR-1301-3p hsa-miR-1304-3p hsa-miR-130b-5p hsa-miR-139-5p hsa-miR-140-3p hsa-miR-149-5p hsa-miR-155-5p hsa-miR-15a-3p hsa-miR-16-5p hsa-miR-184 hsa-miR-186-3p hsa-miR-18a-3p
hsa-miR-18a-5p hsa-miR-18b-5p hsa-miR-1912-3p hsa-miR-1913 hsa-miR-193b-3p hsa-miR-196a-5p hsa-miR-1972 hsa-miR-1976 hsa-miR-19a-3p hsa-miR-19b-3p hsa-miR-20a-3p hsa-miR-21-5p hsa-miR-222-3p hsa-miR-2392 hsa-miR-23a-5p hsa-miR-23b-5p hsa-miR-24-3p hsa-miR-2682-3p hsa-miR-26b-5p hsa-miR-27a-3p hsa-miR-27b-3p hsa-miR-296-3p hsa-miR-29a-3p hsa-miR-29b-3p hsa-miR-29c-3p
hsa-miR-30a-5p hsa-miR-3116 hsa-miR-3124-3p hsa-miR-3125 hsa-miR-3135b hsa-miR-3159 hsa-miR-3185 hsa-miR-3194-3p hsa-miR-324-3p hsa-miR-335-5p hsa-miR-361-3p hsa-miR-361-5p hsa-miR-3652 hsa-miR-3664-3p hsa-miR-3692-3p hsa-miR-3692-5p hsa-miR-376a-5p hsa-miR-378a-5p hsa-miR-383-5p hsa-miR-3916 hsa-miR-3934-3p hsa-miR-3940-5p hsa-miR-423-5p hsa-miR-4265 hsa-miR-4279
hsa-miR-4284 hsa-miR-4296 hsa-miR-4300 hsa-miR-4322 hsa-miR-4430 hsa-miR-4433a-3p hsa-miR-4436a hsa-miR-4436b-5p hsa-miR-4471 hsa-miR-448 hsa-miR-4485-5p hsa-miR-4507 hsa-miR-4648 hsa-miR-4650-5p hsa-miR-4654 hsa-miR-4668-5p hsa-miR-4722-3p hsa-miR-4735-3p hsa-miR-4740-3p hsa-miR-4746-3p hsa-miR-4749-3p hsa-miR-4759 hsa-miR-4768-3p hsa-miR-4769-5p hsa-miR-4772-3p
hsa-miR-4772-5p hsa-miR-4804-5p hsa-miR-5000-3p hsa-miR-504-3p hsa-miR-505-3p hsa-miR-548ac hsa-miR-548as-3p hsa-miR-548bb-3p hsa-miR-548d-3p hsa-miR-548h-3p hsa-miR-548z hsa-miR-551a hsa-miR-551b-3p hsa-miR-558 hsa-miR-5591-5p hsa-miR-5691 hsa-miR-607 hsa-miR-6071 hsa-miR-615-3p hsa-miR-635 hsa-miR-6509-3p hsa-miR-651-5p hsa-miR-660-3p hsa-miR-661 hsa-miR-6726-5p
hsa-miR-6727-3p hsa-miR-6728-3p hsa-miR-6747-3p hsa-miR-6759-5p hsa-miR-6769a-3p hsa-miR-6771-3p hsa-miR-6774-5p hsa-miR-6778-3p hsa-miR-6778-5p hsa-miR-6781-3p hsa-miR-6790-3p hsa-miR-6796-5p hsa-miR-6805-3p hsa-miR-6807-5p hsa-miR-6819-3p hsa-miR-6821-3p hsa-miR-6822-3p hsa-miR-6839-3p hsa-miR-6843-3p hsa-miR-6848-3p hsa-miR-6849-3p hsa-miR-6859-5p hsa-miR-6872-3p hsa-miR-6875-3p hsa-miR-6877-3p
hsa-miR-6890-3p hsa-miR-744-5p hsa-miR-760 hsa-miR-8057 hsa-miR-8059 hsa-miR-920 hsa-miR-93-3p hsa-miR-935

microRNA set: Derlin-1 retrotranslocation complex (GO:0036513)
